Gene list: P7.ppp(WBbt:0007266)
Species: Caenorhabditis elegans
Database: WormEnrichr library Anatomic Associations WormBase 2018
Set type: genes associated with an anatomical structure

Genes (29):
alx-1 cdf-1 ceh-20 cki-2 cwn-2 dab-1 daf-12 ddb-1 dep-1 dre-1 ect-2 egl-17 egl-18 eor-1 eor-2 eps-8 let-765 lin-17 lin-25 lin-36 lst-5 mab-5 mir-84 mom-2 plx-1
sel-2 smp-1 sur-2 vang-1
